Organism: Homo sapiens
Source: Human Phenotype Ontology gene annotations

Genes with this phenotype in their diseases (49):
- HPD (4-hydroxyphenylpyruvate dioxygenase): hawkinsinuria (OMIM:140350, 1/3)
- KDM5C (lysine demethylase 5C): intellectual developmental disorder, X-linked, syndromic, Claes-Jensen type (OMIM:300534)
- GNS (glucosamine (N-acetyl)-6-sulfatase): mucopolysaccharidosis type 3D (OMIM:252940, 1/3)
- LRRC7 (leucine rich repeat containing 7): autosomal dominant intellectual developmental disorder 77 (OMIM:621415, 1/1)
- PSEN1 (presenilin 1): Behavioral variant of frontotemporal dementia (ORPHA:275864, very frequent); Progressive non-fluent aphasia (ORPHA:100070, occasional)
- CHMP2B (charged multivesicular body protein 2B): frontotemporal dementia and/or amyotrophic lateral sclerosis 7 (OMIM:600795); Behavioral variant of frontotemporal dementia (ORPHA:275864, very frequent); Progressive non-fluent aphasia (ORPHA:100070, occasional)
- ZBTB20 (zinc finger and BTB domain containing 20): Primrose syndrome (OMIM:259050, occasional)
- NGLY1 (N-glycanase 1): congenital disorder of deglycosylation 1 (OMIM:615273, 2/2)
- ALDH7A1 (aldehyde dehydrogenase 7 family member A1): Pyridoxine-dependent-developmental and epileptic encephalopathy (ORPHA:3006, occasional)
- TREM2 (triggering receptor expressed on myeloid cells 2): Behavioral variant of frontotemporal dementia (ORPHA:275864, very frequent); Progressive non-fluent aphasia (ORPHA:100070, occasional)
- SRCAP (Snf2 related CREBBP activator protein): Floating-Harbor syndrome (ORPHA:2044, occasional)
- RNU2-2 (RNA, U2 small nuclear 2): developmental and epileptic encephalopathy 119 (OMIM:621304, 2/2)
- VCP (valosin containing protein): Behavioral variant of frontotemporal dementia (ORPHA:275864, very frequent); Progressive non-fluent aphasia (ORPHA:100070, occasional)
- RNF13 (ring finger protein 13): developmental and epileptic encephalopathy, 73 (OMIM:618379, 3/3); RNF13-related severe early-onset epileptic encephalopathy (ORPHA:544503, frequent)
- HMBS (hydroxymethylbilane synthase): Acute intermittent porphyria (ORPHA:79276, occasional)
- PTS (6-pyruvoyltetrahydropterin synthase): 6-pyruvoyl-tetrahydropterin synthase deficiency (ORPHA:13, occasional)
- SLC25A13 (solute carrier family 25 member 13): Citrullinemia type II (ORPHA:247585, frequent)
- CCT3 (chaperonin containing TCP1 subunit 3): neurodevelopmental disorder with speech or visual impairment and brain hypomyelination (OMIM:621034, 1/1)
- SQSTM1 (sequestosome 1): Behavioral variant of frontotemporal dementia (ORPHA:275864, very frequent)
- GRN (granulin precursor): Behavioral variant of frontotemporal dementia (ORPHA:275864, very frequent); Progressive non-fluent aphasia (ORPHA:100070, occasional)
- PLPBP (pyridoxal phosphate binding protein): Pyridoxine-dependent-developmental and epileptic encephalopathy (ORPHA:3006, occasional)
- MECP2 (methyl-CpG binding protein 2): X-linked intellectual disability-psychosis-macroorchidism syndrome (OMIM:300055, 1/1)
- MAPT (microtubule associated protein tau): Behavioral variant of frontotemporal dementia (ORPHA:275864, very frequent); Progressive non-fluent aphasia (ORPHA:100070, occasional)
- SLC19A3 (solute carrier family 19 member 3): Infantile spasms-psychomotor retardation-progressive brain atrophy-basal ganglia disease syndrome (ORPHA:263410, frequent)
- MED13L (mediator complex subunit 13L): Developmental delay-facial dysmorphism syndrome due to MED13L deficiency (ORPHA:369891, occasional)
- HCRT (hypocretin neuropeptide precursor): Narcolepsy type 1 (ORPHA:2073, occasional)
- HSD17B10 (hydroxysteroid 17-beta dehydrogenase 10): HSD10 mitochondrial disease (OMIM:300438); HSD10 disease, infantile type (ORPHA:391428, occasional)
- UQCRQ (ubiquinol-cytochrome c reductase complex III subunit VII): mitochondrial complex III deficiency nuclear type 4 (OMIM:615159, 20/20)
- PPP2R5C (protein phosphatase 2 regulatory subunit B'gamma): Houge-Janssens syndrome 4 (OMIM:621185, 1/22)
- ALAD (aminolevulinate dehydratase): Porphyria due to ALA dehydratase deficiency (ORPHA:100924, occasional)
- CTNNB1 (catenin beta 1): severe intellectual disability-progressive spastic diplegia syndrome (OMIM:615075, 1/4)
- ZNF365 (zinc finger protein 365): Narcolepsy type 1 (ORPHA:2073, occasional)
- TMEM106B (transmembrane protein 106B): Behavioral variant of frontotemporal dementia (ORPHA:275864, very frequent); Progressive non-fluent aphasia (ORPHA:100070, occasional)
- PRNP (prion protein (Kanno blood group)): Huntington disease-like 1 (OMIM:603218); Huntington disease-like 1 (ORPHA:157941, occasional)
- PAK3 (p21 (RAC1) activated kinase 3): intellectual developmental disorder, X-linked 30 (OMIM:300558, 1/5)
- P2RY11 (purinergic receptor P2Y11): Narcolepsy type 1 (ORPHA:2073, occasional)
- TNFSF4 (TNF superfamily member 4): Narcolepsy type 1 (ORPHA:2073, occasional)
- CLN8 (CLN8 transmembrane ER and ERGIC protein): neuronal ceroid lipofuscinosis 8 northern epilepsy variant (OMIM:610003)
- BCKDK (branched chain keto acid dehydrogenase kinase): branched-chain keto acid dehydrogenase kinase deficiency (OMIM:614923, 6/21)
- MOG (myelin oligodendrocyte glycoprotein): Narcolepsy type 1 (ORPHA:2073, occasional)
- HLA-DQB1 (major histocompatibility complex, class II, DQ beta 1): Narcolepsy type 1 (ORPHA:2073, occasional)
- SATB2 (SATB homeobox 2): SATB2-associated syndrome due to a chromosomal rearrangement (ORPHA:251028, occasional); chromosome 2q32-q33 deletion syndrome (OMIM:612313, 1/1)
- HLA-DRB1 (major histocompatibility complex, class II, DR beta 1): Narcolepsy type 1 (ORPHA:2073, occasional)
- CTSH (cathepsin H): Narcolepsy type 1 (ORPHA:2073, occasional)
- NAXE (NAD(P)HX epimerase): encephalopathy, progressive, early-onset, with brain edema and/or leukoencephalopathy, 1 (OMIM:617186, 1/6)
- PTRHD1 (peptidyl-tRNA hydrolase domain containing 1): neurodevelopmental disorder with early-onset parkinsonism and behavioral abnormalities (OMIM:620747, 2/2)
- TSEN54 (tRNA splicing endonuclease subunit 54): pontocerebellar hypoplasia type 2A (OMIM:277470)
- CLCN3 (Cl-/H+ antiporter 3): neurodevelopmental disorder with seizures and brain abnormalities (OMIM:619517, 1/2)
- GLDC (glycine decarboxylase): glycine encephalopathy 1 (OMIM:605899)

Further genes annotated to more specific terms (22):
AIP, ATXN7, CNBP, DNAJC6, FTL, FXN, GPR101, HTRA2, LRRK2, MFN2, NEFL, PARK7, PI4K2A, PINK1, PODXL, PRKN, PTPA, SNCA, SPTAN1, SYNJ1, UCHL1, VPS13C

Phenotype: Restlessness
A state of unease is characterized by diffuse motor activity or motion, which is subject to limited control, nonproductive, or disorganized behavior.
Identifier: HP:0000711
Synonyms: Fidgetiness; Restiveness
Parent terms: is a Abnormally increased volition
Child terms with annotated genes: Akathisia (30)
